monocyte, fallopian tube
Homo sapiens, Human Reference Atlas ASCT+B tables

Located in: lamina propria of Fallopian tube intramural segment; lamina propria of Fallopian tube isthmus; lamina propria Fallopian tube ampulla; lamina propria of Fallopian tube infundibulum; lamina propria of Fallopian tube fimbria
Organ: fallopian tube
References: https://doi.org/10.1016/j.celrep.2021.108978

Gene markers (1):
- LYZ (lysozyme)
